metaphyseal chondrodysplasia, Spahr type
Homo sapiens, GenCC gene-disease validity submissions

Identifier: MONDO:0009597

Genes (1):
- MMP13 (matrix metallopeptidase 13): moderate (autosomal recessive, Ambry Genetics); strong (autosomal recessive, Labcorp Genetics (formerly Invitae)) PMID:15563592 PMID:24781753; supportive (autosomal recessive, Orphanet) PMID:24648384; definitive (autosomal recessive, G2P) PMID:8412645 PMID:19615667; 1 more
